Relations of Homo sapiens EIF3H in MSigDB transcription factor motif sets, through Pathway Commons

EIF3H has its expression controlled by ELK1; GABPA; GABPB2.